Compound: pantotheine-4'-phosphate
Species: Homo sapiens
Database: DSigDB
Evidence: text mining of abstracts

Genes named with it (4):
- ATP8A2 (ATPase phospholipid transporting 8A2): PMID 24041904, 20486930, 21543857, 21904046, 20851704, 21912874
- GINS1 (GINS complex subunit 1): PMID 20662770, 21199673, 20620055, 22639887, 20136099, 24362570
- NDUFAB1 (NADH:ubiquinone oxidoreductase subunit AB1): PMID 20662770, 24825445, 19797355, 22639887, 21831316, 20136099
- PPAT (phosphoribosyl pyrophosphate amidotransferase): PMID 20486930, 21543857, 21904046, 20851704, 21912874, 19763791
